Phenotype: detergent hypersensitive
Species: Caenorhabditis elegans
Database: WormBase phenotype annotations
Description: Animals respond to a detergent at a lower concentration or a shorter exposure compared to control animals.
Identifier: WBPhenotype:0001988
Parent terms: is a chemical hypersensitive

Genes whose perturbation gives this phenotype (2):
- ace-1 (Acetylcholinesterase 1): (allele) WBPaper00000514
- ace-2 (Carboxylic ester hydrolase): (allele) WBPaper00000514
